Regulator (lncRNA or gene): LINC00243 (long independently transcribed non-coding RNA 243)
Species: Homo sapiens
Database: LncTarD

Positively regulated targets (1):
- PDK4 (pyruvate dehydrogenase kinase 4): Non-small cell lung cancer, ceRNA(miR-507), cell proliferation(+);glycolysis(+); PMID 31595421
